GO0022617 extracellular matrix disassembly
Homo sapiens, miEAA, miRWalk GO mature

microRNAs (45):
hsa-miR-29b-3p hsa-miR-21-5p hsa-miR-16-5p hsa-mir-31 hsa-miR-122-5p hsa-miR-124-3p hsa-miR-98-5p hsa-miR-125a-5p hsa-miR-140-5p hsa-miR-222-3p hsa-miR-484 hsa-miR-204-5p hsa-miR-335-5p hsa-miR-10a-5p hsa-miR-9-5p hsa-miR-10b-5p hsa-miR-146b-5p hsa-miR-17-5p hsa-miR-27b-3p hsa-miR-100-5p hsa-miR-519c-3p hsa-let-7b-5p hsa-miR-92a-3p hsa-miR-143-3p hsa-miR-103a-3p
hsa-miR-31-5p hsa-miR-519d-3p hsa-miR-125b-5p hsa-miR-205-5p hsa-miR-29c-3p hsa-miR-27a-3p hsa-miR-138-5p hsa-miR-615-3p hsa-miR-26b-5p hsa-miR-451a hsa-miR-519a-3p hsa-miR-1-3p hsa-miR-126-5p hsa-miR-192-5p hsa-miR-145-5p hsa-miR-338-3p hsa-miR-215-5p hsa-miR-24-3p hsa-miR-126-3p hsa-miR-132-3p
